GO term: positive regulation of gliogenesis
Species: Drosophila melanogaster
Database: Gene Ontology annotations
Description: Any process that activates or increases the frequency, rate or extent of gliogenesis, the formation of mature glia.
Identifier: GO:0014015
Synonyms: up regulation of gliogenesis; up-regulation of gliogenesis; upregulation of gliogenesis
Parent terms: is a regulation of gliogenesis; is a positive regulation of neurogenesis
Regulates: positively regulates gliogenesis
Child terms with annotated genes: positive regulation of glial cell differentiation (2); positive regulation of glial cell proliferation (6)
Aspect: biological process
Evidence codes: IMP mutant phenotype

Genes annotated directly (1):
- mir-31a (mir-31a stem loop): involved in, IMP PMID:28320737

Further genes annotated to more specific terms (7):
- Ama (Amalgam)
- gcm (glial cells missing)
- pyr (pyramus)
- repo (reversed polarity)
- RIOK1 (RIO kinase 1)
- RIOK2 (RIO kinase 2)
- yki (yorkie)
